# promyelocytic leukemia cell

Organism: Homo sapiens
Source: Harmonizome dataset TISSUES Text-mining Tissue Protein Expression Evidence Scores
Set type: tissue
Association: protein-tissue associations from automated text-mining of biomedical literature
Measurement: association by text-mining

A cell of a type of acute myeloid leukemia, a quickly progressing disease in which too many immature blood-forming cells are found in the blood and bone marrow. (BRENDA Tissue and Enzyme Source Ontology, BTO_0001797)

Genes (264):
HPRT1, CASP3, BPIFB2, ITGAM, PARP1, CASP8, RARA, ANXA5, TOP1, BAX, PLAAT4, KDM3B, UQCRH, PRKAR2B, CSF1R, TFRC, THEMIS2, CEBPE, BRAP, HINFP, COQ2, MAP3K20, MCCC1, PBK, CASP9,
CAT, CDKN1A, EMC3, VDR, STMN1, ANXA8, GABARAP, MYC, BCL2L12, CD33, TYMS, LTBP4, HACD3, OSTM1, FEN1, MNDA, EPX, MPO, CSF1, CILK1, CYP26A1, ODC1, P2RY14, PLSCR1, CCND3,
RARS1, PML, HRH2, CDK6, CSF3R, TOP3A, CCNC, FOS, POLI, TENT4A, JUN, CEACAM8, DECR1, CALCOCO2, NLE1, ACP5, CYP4F3, CUL5, BCL2L1, DUOX2, DUOX1, TNF, OVCA2, COCH, CD1E,
LTBP3, SMS, RBP1, DDX54, LTBP2, XAB2, CYP4F2, P2RY11, EXO1, PPAN-P2RY11, KDM7A, LYZ, SRM, FAM215A, HOXA4, SERPINB2, CDK4, ING1, HOXA3, LTBP1, BLVRA, CDK2, ACACB, TF, EBNA1BP2,
ASAH1, CCND1, CDKN1B, SP140, NPSR1, ITGA2, HLA-DQA1, SYCN, MTO1, TRAF2, DNASE2, SUPT6H, BCL2, H4C9, H4C6, H4C1, H4C15, H4C5, H4C2, H4C3, H4C4, H4C12, H4C11, H4C8, H4C14,
H4C13, H4C16, CSF2, BCAR1, IER2, SP8, MYBL2, ZNF24, IL9, NEK1, MTSS1, MGAT4B, CCND2, NPTN, ZFY, CD34, CARD17P, ASB2, MGAT4A, PDGFB, SRC, MX2, DCK, RER1, DPH1,
KLK8, FPGS, ST8SIA6, RFX1, ABCB1, H3-7, ST8SIA1, PPP6C, DMPK, H3-3B, H3-3A, PTPN6, RPS6KA5, HSP90AA1, PPP5C, PPP3CC, PPP2CB, RCC1, VNN2, SRGN, COL11A2P1, LIG1, HSPA4, CYP2B6, PPEF1,
ADAM21, PPP1CB, ACACA, SRSF2, NAT1, PPP3CB, EIF4EBP2, TM4SF1, ABCC3, PPP1CC, P2RY6, DAPK1, CDC25B, CUL2, ABCC1, PPP3CA, ELOB, CD38, IFNA1, SLC7A1, PDP1, PPP4C, CTSA, PPP1CA, PPP2CA,
SERPINF1, TSPAN8, CFAP74, KDM6B, CDA, FAS, DFFB, BORA, PLG, MALL, MGAT3, FUT4, TRIM24, HDAC8, DHFR, PTPA, CDK1, LTF, MGAT5, ZNF77, SP100, B4GALNT1, CD53, SPA17, MSH3,
PRP4K, IFNG, TLK1, FTL, HECA, SRMS, STK4, GYPE, MAP4K5, PRKD3, TP53, SELPLG, PLK4, ENO2, IL3, NUMBL, CTNNBIP1, AKR1A1, SPN, CD63, CD37, LPO, CHPF, SAT1, SOD2,
KLK6, CHI3L1, MMD, FGF3, ENDOG, FTH1, AHCY, PCLAF, RNASEL, SLC12A1, CD7, MARK2, UBASH3B, SRI
